Organism: Sus scrofa
Source: Gene Ontology annotations
Aspect: biological process
Evidence codes: IBA biological aspect of ancestor; IEA electronic annotation

Genes annotated directly (2):
- ABHD16A (abhydrolase domain containing 16A, phospholipase): involved in, IEA
- LYPLA2 (lysophospholipase 2): involved in, IBA; IEA

GO term: prostaglandin catabolic process
The chemical reactions and pathways resulting in the breakdown of prostaglandin.
Identifier: GO:1905344
Synonyms: prostaglandin breakdown; prostaglandin catabolism; prostaglandin degradation
Parent terms: is a prostanoid catabolic process
